microRNA set: GO0090197 positive regulation of chemokine secretion
Species: Mus musculus
Database: miEAA, miRWalk GO mature

microRNAs (1):
- mmu-miR-155-5p
